# PYHIN1

Organism: Homo sapiens
Source: Harmonizome dataset Pathway Commons Protein-Protein Interactions
Set type: interacting protein
Association: protein-protein associations from low-throughput or high-throughput protein-protein interaction data
Measurement: association by data aggregation

pyrin and HIN domain family, member 1. The protein encoded by this gene belongs to the HIN-200 family of interferon-inducible proteins that share a 200-amino acid signature motif at their C-termini. HIN200 proteins are primarily nuclear and are involved in transcriptional regulation of genes important for cell cycle control, differentiation, and apoptosis. Downregulation of this gene is associated with breast cancer. This protein acts as a tumor suppressor by promoting ubiquitination and subsequent degradation of MDM2, which leads to stabilization of p53/TP53. Alternatively spliced transcript variants encoding different isoforms have been described for this gene. [provided by RefSeq, Aug 2011] (NCBI Entrez Gene Database, 149628)

Genes (1):
- MDM2 (MDM2 proto-oncogene)

Link: http://www.ncbi.nlm.nih.gov/gene/149628
